# cytokine binding

Organism: Xenopus tropicalis
Source: Gene Ontology annotations
Aspect: molecular function
Evidence codes: IBA biological aspect of ancestor; IEA electronic annotation

Binding to a cytokine, any of a group of proteins that function to control the survival, growth and differentiation of tissues and cells, and which have autocrine and paracrine activity.

Genes annotated directly (3):
- csf1r (colony stimulating factor 1 receptor): enables, IEA
- cxcr4 (C-X-C motif chemokine receptor 4): enables, IEA
- kit (KIT proto-oncogene receptor tyrosine kinase): enables, IEA

Genes annotated directly: enables, IBA (8):
- crlf1 (cytokine receptor-like factor 1)
- csf3r (colony stimulating factor 3 receptor)
- il6st (interleukin 6 cytokine family signal transducer)
- lifr (LIF receptor subunit alpha)
- LOC101732940
- osmr (oncostatin M receptor)
- prlr (prolactin receptor)
- tnfrsf11a (tumor necrosis factor receptor superfamily member 11a)

Further genes annotated to more specific terms (43):
ackr3, ackr4, agtr1, agtr2, aplnr, bdkrb2, bmpr2, ccr10, ccr2, ccr3, ccr6, ccr7, ccr8, ccr9, cd74, chrd, chrdl1, chrdl2, cntfr, cxcr2, cxcr3, cxcr5, gpr25, grem1, il11ra,
il12b, il20rb, il2rb, itgb1, LOC100485348, LOC100491716, LOC100493914, LOC101733812, ltbp4, nbl1, rxfp4, sostdc1, tgfbr2, tgfbr2l, tgfbr3, tnfrsf1a, wfikkn1, wfikkn2

Identifier: GO:0019955
Parent terms: is a protein binding
Child terms with annotated genes: chemokine binding (22); interleukin-11 binding (2); interleukin-12 binding (2); interleukin-2 binding (1); macrophage migration inhibitory factor binding (1); BMP binding (7); interleukin-20 binding (1); tumor necrosis factor binding (1); transforming growth factor beta binding (7); granulocyte colony-stimulating factor binding (1)
